WRB
Homo sapiens, miEAA, miRTarBase mature

microRNAs (4):
hsa-miR-155-5p hsa-miR-425-5p hsa-miR-24-3p hsa-miR-26b-5p
